Flattened epiphysis
Homo sapiens, DisGeNET, all sources

UMLS: C1857527
Class: Finding

Score 0.1 to 0.3 (11):
COL2A1 COL9A2 SLC26A2 MMP13 CCN6 EIF2AK3 CHST3 IFT122 RAB33B SLC10A7 CANT1
